Organism: Homo sapiens
Source: miEAA, miRPathDB GO Biological process mature

microRNAs (5):
hsa-miR-200c-3p, hsa-miR-22-3p, hsa-miR-29b-3p, hsa-miR-200a-3p, hsa-miR-429

microRNA set: mating behavior
